Organism: Caenorhabditis elegans
Source: WormBase anatomy annotations

Genes expressed here (48):
- acc-2 (Acetylcholine-gated chloride channel subunit acc-2): WBPaper00060815 | enriched, WBPaper00065841
- ace-1 (Acetylcholinesterase 1): WBPaper00003620 | enriched, WBPaper00065841
- acr-16 (Acetylcholine receptor subunit alpha-type acr-16): uncertain, WBPaper00028761
- alr-1 (Homeobox ARX homolog alr-1): WBPaper00060123 | enriched, WBPaper00061340; WBPaper00065841
- arrd-17 (Arrestin domain-containing protein 17): WBPaper00040739
- asic-1 (Degenerin-like protein asic-1): WBPaper00032385; WBPaper00064563 | enriched, WBPaper00065841
- atat-2 (Alpha-tubulin N-acetyltransferase 2): WBPaper00037771 | enriched, WBPaper00061340; WBPaper00065841
- bas-1 (Aromatic-L-amino-acid decarboxylase): WBPaper00024422; WBPaper00060815 | enriched, WBPaper00061340; WBPaper00065841
- cat-1 (Major facilitator superfamily (MFS) profile domain-containing protein): WBPaper00003348 | enriched, WBPaper00061340; WBPaper00065841
- cat-2 (Biopterin-dependent aromatic amino acid hydroxylase family profile domain-containing protein;Tyrosine 3-monooxygenase): WBPaper00003844; WBPaper00006021 | enriched, WBPaper00061340; WBPaper00065841
- cat-4 (GTP cyclohydrolase 1): WBPaper00046585 | enriched, WBPaper00065841
- ceh-40 (Homeobox protein ceh-40): WBPaper00042519
- ceh-43 (Homeobox domain-containing protein;Homeobox protein ceh-43): WBPaper00060123 | enriched, WBPaper00061340; WBPaper00065841
- che-2 (WD_REPEATS_REGION domain-containing protein): WBPaper00003761 | enriched, WBPaper00061340
- cle-1 (Collagen alpha-1(XVIII) chain;Endostatin domain-containing protein;Fibronectin type-III domain-containing protein): WBPaper00004615
- dat-1 (Sodium-dependent dopamine transporter): WBPaper00004653; WBPaper00026637; WBPaper00031346; 4 more | enriched, WBPaper00061340; WBPaper00065841
- dop-2 (Dopamine receptor 2): WBPaper00006021 | enriched, WBPaper00065841
- efhc-1 (DM10 domain-containing protein): WBPaper00049670; WBPaper00056339 | enriched, WBPaper00061340; WBPaper00065841
- egl-43 (Zinc finger protein egl-43): WBPaper00003422 | enriched, WBPaper00061340
- exc-7 (RRM domain-containing protein): WBPaper00058767 | enriched, WBPaper00061340
- flp-22 (SPSAKWMRF-amide 3): WBPaper00024197
- hlh-13 (Helix-loop-helix protein 13): WBPaper00045920; WBPaper00045923 | enriched, WBPaper00061340
- lgc-41 (Ligand-Gated ion Channel): WBPaper00064696 | enriched, WBPaper00061340; WBPaper00065841
- lgc-56 (Ligand-Gated ion Channel;Ligand-gated ion channel 50): enriched, WBPaper00061340 | uncertain, WBPaper00060815
- lin-41 (Protein lin-41): WBPaper00061922
- mapk-15 (Mitogen-activated protein kinase 15): WBPaper00051560; WBPaper00052965; WBPaper00053550 | enriched, WBPaper00061340; WBPaper00065841
- nhr-67 (Nuclear hormone receptor family member nhr-67): WBPaper00035106 | enriched, WBPaper00061340; WBPaper00065841
- nid-1 (Nidogen): WBPaper00003979
- nphp-2 (ANK_REP_REGION domain-containing protein): WBPaper00046152 | enriched, WBPaper00061340
- octr-1 (G-protein coupled receptors family 1 profile domain-containing protein): WBPaper00031303
- osm-6 (Intraflagellar transport protein 52 C-terminal domain-containing protein): WBPaper00002980 | enriched, WBPaper00061340; WBPaper00065841
- pnc-1 (nicotinamidase): WBPaper00045161 | enriched, WBPaper00061340
- ptc-3 (Protein patched homolog 3): WBPaper00037993
- qdpr-1 (Dihydropteridine reductase): WBPaper00046585 | enriched, WBPaper00065841
- sin-3 (Paired amphipathic helix protein sin-3): WBPaper00029394
- sng-1 (Synaptogyrin homolog 1): WBPaper00039786
- srab-12 (Serpentine Receptor, class AB (class A-like)): WBPaper00024667 | enriched, WBPaper00065841
- sulp-2 (STAS domain-containing protein): WBPaper00025075
- tba-9 (Tubulin alpha chain): WBPaper00036195 | enriched, WBPaper00061340; WBPaper00065841
- tbb-4 (Tubulin beta-4 chain): WBPaper00036195 | enriched, WBPaper00061340; WBPaper00065841
- trp-4 (Ion transport domain-containing protein): WBPaper00060815 | enriched, WBPaper00061340; WBPaper00065841
- tsp-17 (Tetraspanin-17): WBPaper00046082
- ttll-11 (Tubulin polyglutamylase ttll-11): WBPaper00053343 | enriched, WBPaper00065841
- tyra-3 (G-protein coupled receptors family 1 profile domain-containing protein): WBPaper00031303; WBPaper00038234 | enriched, WBPaper00061340
- unc-47 (Vesicular GABA transporter): WBPaper00050266
- unc-9 (Innexin;Innexin unc-9): WBPaper00034741
- vab-3 (Paired box protein 6 homolog): WBPaper00060123 | enriched, WBPaper00065841
- zfh-2 (Zinc Finger and Homeobox;Zinc finger homeobox protein 4;Zinc finger protein): WBPaper00060123 | enriched, WBPaper00061340; WBPaper00065841

Genes expressed here: WBPaper00060815 (5):
acr-5, arrd-4, dop-3, flp-12, gpa-18

Genes expressed here: WBPaper00060123 (14):
ceh-100, ceh-21, ceh-30, ceh-38, ceh-39, ceh-41, ceh-44, ceh-48, ceh-58, ceh-74, ceh-82, ceh-88, ceh-89, nsy-7

Genes expressed here: enriched, WBPaper00061340 (195):
famh-161, hsp-90, rfip-1, F58H1.5, R01H2.8, grd-12, C08F1.8, F10E7.9, ehs-1, mks-2, F18A11.5, hsp-16.41, C02B10.3, cfh-1, T03G11.10, inpp-1, ccep-290, ric-4, mct-4, Y73F8A.5, Y67A10A.7, mksr-2, unc-43, C44B11.6, C08G9.1,
mksr-1, arl-3, R01H2.7, his-58, F45E1.1, Y71H2AM.25, Y17G7B.22, tmem-138, hsp-16.2, F25B3.2, cal-2, T02G5.3, tppp-1, nlr-1, syd-1, R07E5.17, arl-13, aqp-12, bed-3, nssp-38, gcy-33, C31H5.5, K11H12.7, C04A11.1, Y38H6C.8,
ptl-1, H11E01.3, clc-31, glr-8, F36F2.8, klp-13, nhr-15, T02E1.8, srx-45, K01A2.10, F01E11.3, xbx-1, clc-6, kcnl-2, talp-3, C27D6.1, unc-41, F54E4.3, F44E5.4, ref-2, ccdc-149, K07C11.10, rgs-6, dylt-2, C44B11.1,
ins-6, ZK721.3, dyf-2, acr-23, rab-28, xbx-4, srh-277, cla-1, nlp-1, sad-1, bbs-4, hsp-16.48, nrx-1, Y53G8AM.4, nphp-1, dyf-13, ced-3, unc-129, pitr-4, egl-21, clip-1, tmem-107, lgc-30, rpi-2, R07A4.2,
W10G6.6, arrd-8, cfap-20, exp-2, T10B5.4, ift-139, nhr-183, F16C3.3, wdr-31, C06E2.1, cka-2, C54G6.2, wdr-60, rom-2, F16B3.3, F48E3.9, F55D12.1, lgc-33, inx-1, C33A12.3, ZK813.5, tmem-231, C14A11.5, cnnm-3, unc-75,
H03A11.2, madd-4, K07F5.8, mks-1, lron-3, B0222.15, C18D4.6, tctn-1, C08F8.15, pll-1, E02A10.3, C52A10.3, lgc-47, his-35, nssp-60, mkk-4, hst-3.2, ZK867.2, casy-1, C43H6.6, jkk-1, bbs-9, tbcb-1, C10A4.3, ugt-50,
cls-1, T23C6.4, F41E7.9, tpan-1, col-36, tbc-7, wwp-1, mks-3, ZC132.11, hil-7, fmil-1, jbts-14, Y17D7B.10, sri-47, C35D10.12, pct-1, egg-4, npr-12, mfb-1, lntl-1, Y47G6A.32, T19D12.6, nssp-30, F49C5.7, fbxb-69,
prp-6, daf-19, R05D7.3, dyf-19, ZC13.2, msi-1, C35E7.7, nssp-79, tent-5, DH11.5, daf-25, W07G4.5, F53G12.4, cal-7, D2007.2, tmem-17, ZK682.7, daf-10, bbs-1, C47E8.11

Genes expressed here: enriched, WBPaper00061340; WBPaper00065841 (78):
dyf-5, C06C3.3, dyf-3, che-12, bbs-5, mks-6, K10C2.2, del-2, F59B10.2, znf-474, dyf-11, R11G1.1, sto-2, twnk-1, Y102A11A.9, bbs-2, F58H7.1, bbs-8, ast-1, del-3, AH9.6, C33A12.4, C05G5.5, T08G11.3, che-3,
dyf-6, lhpp-1, C27A2.8, osm-12, H10D18.5, C45G9.14, ifta-1, F59F3.6, F53A2.1, shw-1, ift-74, M110.8, F59G1.4, osm-1, nphp-4, madf-5, mks-5, osta-1, Y97E10AL.1, hot-2, F49E12.8, arrd-23, che-13, T14B4.8, dyf-18,
ZK757.2, F47G4.5, che-11, mgl-1, zchc-1A, osm-5, acc-3, ift-20, R10E12.2, glb-20, F35D11.1, C40H1.8, dyf-1, cyp-33C12, nlp-71, twk-3, K08F8.7, ifta-2, nlp-55, T19C3.3, gasr-8, set-11, lgc-20, F09E10.7, fkh-8,
lgc-53, ift-81, tmem-218

Genes expressed here: enriched, WBPaper00065841 (97):
- ctsa-2 (Carboxypeptidase)
- clc-7 (Clc-like protein)
- lst-5 (C2H2-type domain-containing protein)
- M117.4 (LEDGF domain-containing protein)
- F36G3.1 (uncharacterized protein)
- nhx-4 (Sodium/hydrogen exchanger)
- pugs-2 (ShKT domain-containing protein)
- cpna-4 (Copine C-terminal domain-containing protein)
- amt-3 (Putative ammonium transporter 3)
- ZK652.8 (uncharacterized protein)
- hot-9 (Homolog of Odr-2 (Two))
- flp-4 (FMRF-Like Peptide)
- cyp-23A1 (CYtochrome P450 family)
- ptp-8 (TYR_PHOSPHATASE_2 domain-containing protein)
- nekl-4 (Serine/threonine-protein kinase D1044.8)
- nlp-10 (Neuropeptide-Like Protein)
- F02C12.1 (ZZ-type domain-containing protein)
- Y37A1A.3 (Major facilitator superfamily (MFS) profile domain-containing protein)
- dmsr-3 (G-protein coupled receptors family 1 profile domain-containing protein)
- K09F5.6 (Protein tincar)
- R11G1.7 (Ovule protein)
- cca-1 (Voltage-dependent T-type calcium channel subunit alpha)
- mgl-2 (G-protein coupled receptors family 3 profile domain-containing protein)
- F23C8.13 (PDZ domain-containing protein)
- mec-9 (Kunitz/Bovine pancreatic trypsin inhibitor domain protein)
- sri-45 (Serpentine Receptor, class I)
- cdkl-1 (Cyclin-dependent kinase-like 1;cyclin-dependent kinase)
- mca-2 (Calcium-transporting ATPase)
- C29F7.11 (ncRNA)
- viln-1 (HP domain-containing protein)
- lgc-58 (Ligand-Gated ion Channel)
- C09D4.1 (putative MFS-type transporter C09D4.1)
- ZK121.2 (R3H domain-containing protein)
- drn-1 (GTP-binding protein drn-1)
- die-1 (C2H2-type domain-containing protein)
- F45H10.5 (uncharacterized protein)
- lge-1 (Glycosyltransferase-like protein LARGE)
- amt-2 (Putative ammonium transporter 2)
- scl-10 (SCP domain-containing protein)
- ZK688.1 (uncharacterized protein)
- maf-1 (Neural retina-specific leucine zipper protein)
- AH9.4 (putative G-protein coupled receptor AH9.4)
- C50C3.5 (putative calcium-binding protein C50C3.5)
- gnrr-2 (G-protein coupled receptors family 1 profile domain-containing protein)
- nekl-1 (non-specific serine/threonine protein kinase)
- T13H5.1 (Receptor-type tyrosine-protein phosphatase kappa;Receptor-type tyrosine-protein phosphatase mu;protein-tyrosine-phosphatase)
- K07H8.9 (K Homology domain-containing protein)
- R10E11.5 (Apolipoprotein A1/A4/E domain protein)
- C06E7.2 (uncharacterized protein)
- H35N09.1 (Activin_recp domain-containing protein)
- aqp-6 (Aquaporin)
- sams-4 (putative S-adenosylmethionine synthase 4)
- efn-2 (Ephrin RBD domain-containing protein)
- sri-46 (G protein-coupled receptor;Serpentine Receptor, class I)
- gar-1 (G-protein coupled receptors family 1 profile domain-containing protein;putative muscarinic acetylcholine receptor gar-1)
- cbp-3 (histone acetyltransferase)
- C01G5.25 (uncharacterized protein)
- acr-20 (AcetylCholine Receptor)
- igcm-4 (receptor protein-tyrosine kinase)
- syd-9 (Zinc finger protein syd-9)
- ZC404.15 (uncharacterized protein)
- B0205.14 (CX domain-containing protein)
- sdz-26 (SKN-1 Dependent Zygotic transcript)
- irk-3 (IRK_C domain-containing protein;Inward rectifier potassium channel C-terminal domain-containing protein)
- F02C12.2 (DeHydrogenases, Short chain)
- lon-2 (LONg)
- frpr-16 (G-protein coupled receptors family 1 profile domain-containing protein)
- C08F8.16 (pseudo)
- C29F7.1 (CHK kinase-like domain-containing protein)
- nssp-67 (Neuropeptide-Like Protein)
- gap-3 (Ras-GAP domain-containing protein;SH2 domain-containing protein)
- smd-1 (S-adenosylmethionine decarboxylase beta chain)
- T24F1.4 (EGF-like domain-containing protein)
- F13E6.2 (Adenylate kinase isoenzyme 5)
- gar-3 (Muscarinic acetylcholine receptor gar-3)
- src-1 (Tyrosine protein-kinase src-1)
- CD4.1 (Transmembrane protein 119)
- F36G3.3 (LITAF domain-containing protein)
- egl-2 (Potassium voltage-gated channel protein eag)
- ZK757.10 (Snake toxin/toxin-like domain-containing protein)
- T19D7.5 (uncharacterized protein)
- C34C6.3 (EGF-like domain-containing protein)
- daf-7 (Dauer larva development regulatory growth factor daf-7)
- lag-2 (Protein lag-2)
- C08F8.6 (non-specific serine/threonine protein kinase)
- zyx-1 (Zyxin)
- sre-6 (Serpentine receptor class epsilon-6)
- Y37E11AL.1 (G-protein coupled receptors family 1 profile domain-containing protein)
- F09E10.6 (Activin_recp domain-containing protein)
- ser-6 (G-protein coupled receptors family 1 profile domain-containing protein)
- F56F3.7 (ncRNA)
- iglr-3 (Ig-like domain-containing protein)
- cil-7 (CILiary localization)
- T02C1.1 (putative RING finger protein T02C1.1)
- fbxc-41 (pseudo)
- nlp-45 (Neuropeptide-Like Protein)
- twk-17 (Potassium channel domain-containing protein)

Structure: CEPVL
Cephalic neurons, contain dopamine
Identifier: WBbt:0004933
Parent terms: is a CEP; is a head neuron; is a embryonic cell; part of anterior ganglion (post); part of cephalic sensillum ventral left
